# Autosomal recessive spastic paraplegia type 85

Organism: Homo sapiens
Source: Orphanet rare diseases and associated genes

Associated genes (1):
- RNF170 (ring finger protein 170): disease-causing germline mutation(s), PMID:31636353

Identifier: ORPHA:631082
Parent terms: is a Autosomal recessive complex spastic paraplegia
